Organism: Homo sapiens
Source: Probes & Drugs

Targets (4):
- CASP3 (caspase 3): biochemical pActivity 4.65
- SENP6 (SUMO specific peptidase 6): biochemical pActivity 5.68
- SENP7 (SUMO specific peptidase 7): biochemical pActivity 5.58
- SENP8 (SUMO peptidase family member, NEDD8 specific): biochemical pActivity 5.66

Compound: ML234
